# KNS62 LUNG

Organism: Homo sapiens
Source: Enrichr library Cancer Cell Line Encyclopedia
Set type: genes highly expressed in a cancer cell line relative to other lines
Resource: https://portals.broadinstitute.org/ccle/home

Genes (140):
NECTIN1 CALML3 MDFI TRAJ28 NACC1 BCL2L10 ABO SSC4D MC3R SCUBE1 ESPNL RARG CYP26A1 LOC100507362 CLEC4GP1 SERPINB12 CYP11B2 ARMC5 KRT6A LRRC74A TCF15 GIPR C5AR2 HGC6.3 OR2J2
NUP210P1 PRLH USHBP1 DMP1 EDNRA FERD3L STAC2 PPP4R4 TPSD1 GPR153 PI16 OR8B8 MYL10 WNT8B IL36R LOC728012 DDIT3 GNAO1-AS1 LOC100506071 C10orf71 RBPJL EPN1 MLN RYR1 ALG12
ADRA2B PLA2G4F RNF126P1 CLBA1 CH25H CNTN1 ASPDH CD1D C4orf17 SYT7 ATP2A2 SLC7A8 TRPM5 AIRE HSF4 TNFSF18 CNNM1 HPYR1 NIPAL4 IL34 GSX2 ESRRA IL17C PNLIPRP1 FGF6
CYP2A13 CATSPERZ LOC100288413 TXNDC2 SAXO4 PDE1B TP53TG5 KRT5 RAX LOC282980 PITX3 OR8D1 MAPK15 PLCH2 DGCR5 CERS3 ZNF683 RDH16 RFPL3 PNMA3 LOC100130987 GRIN1 CELA2B GRIP2 KRT6C
LPIN3 LOC100506206 NGFR CAPNS2 NOS1 SLC22A12 CHRNB4 FBXO24 C10orf53 SPRN CAPN11 VRTN SLC6A1 SLC17A4 PERM1 DKKL1 SLC49A3 ARL10 TMC7 WNT10B LOC100128881 FKBP6 SRRM3 TMEM255B SLC37A2
XK PSD MMP13 PLEKHG5 ARVCF DUOXA2 TP63 LOC100506371 DUOX1 CDH6 NOS2 LMAN1L CHRNB2 ESX1 DNAH3
